Epiblast cell, Embryonic stem cell
Mus musculus, CellMarker 2.0

Cell Ontology: CL:0000352
Papers: Reconstruction of dynamic regulatory networks reveals signaling-induced topology changes associated with germ layer specification. Stem cell reports 2022 (PMID 35090587)
Tissue: Embryonic stem cell
Condition: normal

Marker genes (1):
- Fgf5 (fibroblast growth factor 5): experiment (PMID 35090587)
